# cold-induced sweating syndrome 2

Organism: Danio rerio
Source: Alliance of Genome Resources disease annotations
Evidence codes: IEA electronic annotation

A cold-induced sweating syndrome that has material basis in compound heterozygous mutation in the CLCF1 gene on chromosome 11q13.

Associated genes (1):
- clcf1 (cardiotrophin like cytokine factor 1): implicated via orthology, IEA based on CLCF1 (Hsa)

Identifier: DOID:0080330
Synonyms: CISS2; Crisponi/cold-induced sweating syndrome 2
Parent terms: is a cold-induced sweating syndrome
